Organism: Gallus gallus
Source: Gene Ontology annotations
Aspect: molecular function
Evidence codes: IEA electronic annotation

Genes annotated directly (1):
- CREBBP (CREB binding protein): enables, IEA

Further genes annotated to more specific terms (1):
EP300

GO term: peptide lactyltransferase (CoA-dependent) activity
Catalysis of the reaction: (L-lysyl-[protein] + lactoyl-CoA = CoA + H+ + N(6)-lactoyl-L-lysyl-[protein].
Identifier: GO:0120300
Parent terms: is a acyltransferase activity, transferring groups other than amino-acyl groups
Child terms with annotated genes: histone lactyltransferase (CoA-dependent) activity (1)
